Organism: Homo sapiens
Source: DoRothEA, low-confidence levels D and E
Confidence scale: A (highest, curated) to E (lowest, predicted from motifs or co-expression)

Confidence E, positive mode of regulation (463):
ABHD17B, ACSS2, ACTB, ACTR10, ACVR2B, ADCY7, ADGRF1, ADGRL2, AKAP3, AKAP9, ALDH3B2, ALDH7A1, ALG5, ALOX12, AMBN, AMBRA1, AMMECR1, AMN1, AMOT, ANK3, ANKFN1, ANKLE2, AOPEP, AP2A1, APBB2,
APCS, APH1A, AQP2, ARHGAP12, ARHGAP22, ARHGAP24, ARHGAP32, ARID2, ARMCX3, ARPP19, ART3, ASTL, ATL3, ATP2C1, ATP4A, AVPR1A, BBS9, BLK, BMAL1, C1orf87, C1QL1, C1QTNF3, C22orf23, CABS1, CACNA1S,
CACYBP, CALCRL, CAP1, CAPSL, CARMIL1, CASTOR1, CASZ1, CCDC30, CCKAR, CCR3, CCR5, CD19, CD46, CDCA7L, CDKL2, CEP85L, CEP95, CFAP107, CFAP206, CFAP69, CHDH, CHRM2, CHUK, CIDEA, CLEC12A,
CLIP4, CNMD, CPA6, CPLANE1, CPNE1, CRPPA, CRX, CSN2, CSTPP1, CTXN2, CYP4X1, DDB1, DDO, DEDD, DEFA6, DEFB123, DHRS7, DIO2, DIPK1A, DLG2, DNAH5, DNAI4, DNAJB14, DNASE1L3, DNMT3B,
DNTT, DOCK6, DPH1, DPY19L4, DRD2, DUSP6, EDARADD, EDEM1, EDIL3, EDRF1, EFCAB5, EGLN1, EGR4, EHD1, EIF4E3, EIF4G3, ENKD1, ENOX1, ERCC6, ERCC8, ESRRG, EXOSC8, EYA2, FAM110D, FAM120A,
FAM186B, FAM53C, FAS, FASTKD4, FBLIM1, FCAMR, FCER1A, FHOD3, FLT3, FOSB, FOSL2, FOXO3, FRAS1, FRMD6, FSCB, FTO, FYB1, GABRB3, GAL3ST1, GAPDHS, GJA10, GKN1, GLIS3, GLS2, GML,
GNAO1, GNG11, GORASP2, GPC5, GPR82, GRIP1, GSC, GSTA5, GZMK, H1-2, H1-6, H3C2, HAPLN1, HDDC3, HEY2, HHLA2, HLCS, HMGA2, HMGCS1, HMOX2, HMSD, HOGA1, HOOK1, HOXB2, HOXD1,
HOXD9, HSP90AB1, IFNAR1, IFT88, IGDCC4, IGFL1, IL17RE, IL4, IQGAP1, IRF4, ISL1, ITLN1, JPT1, KCNIP1, KCNT2, KCTD15, KDM6A, KIF24, KIFC3, KLF7, KLHL12, KRT6B, KRT76, KRT8, KRT86,
KRTAP1-3, KRTAP12-1, KRTAP12-2, KRTAP22-2, LARP1B, LDHA, LGR6, LHX6, LINC03040, LNX1, LRRC10B, LSM10, LYG2, MACF1, MAGEB17, MAGED1, MALL, MARF1, MATCAP2, MB, MBL2, MCM4, MCTS1, MED19, MEI1,
MESP1, MIER3, MLH1, MOB3C, MOBP, MORC4, MPLKIP, MROH7, MRPL58, MRPS15, MTMR1, MTMR4, MTMR7, MUC21, MUC7, MUTYH, MYCBP, MYO9A, NCKIPSD, NCOR2, NDUFA9, NDUFV3, NEB, NEDD4L, NEK5,
NFATC1, NFXL1, NKAIN1, NKX2-3, NLRP14, NOP56, NPIPB6, NPIPB9, NPTN, NRBF2, NRG1, NRGN, NRXN1, NRXN3, NSUN3, NTN4, NTS, NUDCD1, NUP37, NUP88, NUSAP1, ONECUT3, OR1B1, OR1D2, OR2J2,
OR4C15, OR4C3, OR4C6, OR4K1, OR4N4, OR4S1, OR5B12, OR5K1, OR5K3, OR6M1, OTC, OXCT1, P2RX6, PAFAH1B1, PBRM1, PCDH15, PCYT1B, PDE4D, PDGFRA, PELI3, PFDN6, PFKFB1, PFKM, PHYHIP, PI4K2A,
PIEZO2, PILRB, PLA2G12B, PLAC8, PLEKHG5, PLG, PLSCR1, PLXNB1, PMAIP1, PNLIPRP1, PNPT1, POGLUT1, POPDC3, PPFIBP1, PPIG, PPP1R12A, PPP1R36, PPP2R2B, PPP2R5D, PPP6R3, PRELID3A, PRKAG2, PROS1, PRPF40A, PSAPL1,
PSMB5, PTCHD4, PTPN12, PTPRA, PTPRR, RAB6B, RAPGEF4, RAPGEF5, RASSF1, RBBP5, RBFOX1, RCAN1, RCAN2, REST, RGL1, RGS22, RGS3, RIMS1, RIOK2, RNF216, RNGTT, RPL23, RPRD1A, RPS6KA3, RRM1,
RUFY3, RWDD2B, SALL3, SAMD13, SATL1, SBNO1, SCAPER, SCHIP1, SCRG1, SDR9C7, SERPINB4, SERPINB8, SH3KBP1, SHD, SHROOM3, SI, SIX3, SKA3, SLC12A1, SLC17A4, SLC17A7, SLC22A13, SLC22A8, SLC24A4, SLC38A2,
SLC7A9, SLCO4A1, SMAD6, SMAP2, SMPDL3A, SPEN, SRSF8, SSUH2, STAMBPL1, SUGCT, SURF1, SVIL, SYK, SYNE2, SYT16, SYTL2, TAAR5, TAGLN, TAOK1, TARS2, TAS2R3, TAS2R7, TBC1D5, TBX4, TEX14,
TEX9, TGM1, TGM7, TH, THSD7A, TICAM2, TLX3, TMEM169, TMEM184B, TMEM219, TMEM273, TMEM39B, TMEM44, TMEM91, TMX2, TNIP3, TNPO3, TNRC6A, TOE1, TOX2, TPBG, TPD52L3, TPM2, TRAK1, TREX1,
TRIM34, TRIM77, TRPM1, TTLL6, TUBA1A, TUBA4A, TYRO3, UMOD, UNC13C, UNC5D, USP18, USP4, USP40, UTRN, VCAN, VLDLR, VRK2, WDR45, WDR46, WDR72, YARS2, YPEL5, ZACN, ZAR1L, ZFHX2,
ZMYND8, ZNF155, ZNF219, ZNF280D, ZNF281, ZNF30, ZNF343, ZNF536, ZNF585B, ZNF681, ZNF74, ZNG1E, ZPBP2

Transcription factor: BARX1 (BARX homeobox 1)
